Gene list: autism
Species: Homo sapiens
Database: Harmonizome dataset GAD Gene-Disease Associations
Description: An autism spectrum disorder that is characterized by symptoms across all three symptom domains (communication, social, restricted repetitive interests and behaviors), delayed language development, and symptom onset prior to age 3 years. (Human Disease Ontology, DOID_12849)
Set type: disease
Association: gene-disease associations curated from genetic association studies
Measurement: genetic association by data aggregation from genome-wide association and other genetic association studies

Genes (248):
TFPI, MTNR1B, SLC6A4, VEGFA, RIMS3, NTRK3, TSPOAP1, DDX53, TBL1Y, CUX2, SLC1A1, PLD5, DLX1, SRD5A2, FAM120C, AUTS1, DOC2A, CCDC148, MET, PTPRZ1, MAZ, VWA8, TBR1, AVPR1A, TRPV1,
GABRG1, CYP7A1, NTF3, GRPR, ST8SIA2, GSTM1, FSHB, MRTFB, OXT, CNR1, SMO, LAMB4, ABCB1, ADRB2, CYP11B1, CYP1A1, ESR2, SND1, HOXD11, PHF8, OPRM1, CDH10, AANAT, MTR, PTGS2,
ING3, ITGB3, AVPR1B, ADA, CYP3A4, STX1A, ARNT2, SYNGAP1, EN2, NLGN1, OSBPL6, FEZF1, DAOA, NTF4, PON1, TAF1C, ROBO3, GLO1, ITGA4, RELN, HTR3C, NTRK2, MFSD6, MCM7, ALDH3A1,
PPP4C, POU6F2, MED12, SEMA5A, GABRA2, HSD17B2, MACROH2A1, ZNF385B, NGF, POR, SHANK2, HTR2A, MDGA2, ESR1, VIPR1, MAOA, SLC13A1, SLC6A3, OMG, UBE3A, ABAT, CSRNP3, PTS, GCHFR, DLGAP2,
HOXA1, PTCHD1, CALCRL, PRLR, WNT2, IGF2, EIF1AY, KCND2, SHANK3, NGFR, NLGN4Y, AR, HLA-A, PITX1, AGAP1, STK39, GCH1, VGF, LHB, PTEN, COMT, WNK3, MACROD2, ROBO4, DOCK4,
DBH, MAOB, DRD1, HLA-B, TSPAN12, FMR1, SLC25A13, DHCR7, CYP17A1, CNTNAP5, NEUROG1, CYP1B1, XIRP2, CYP21A2, TYR, GABRA5, RAPGEF4, HRAS, TNF, SULT2A1, SHMT1, YWHAZ, SLC25A12, HLA-DRB1, DAO,
DRD3, NRXN1, BDNF, FMNL2, MARK1, RPL10, TAOK2, GRIK2, NRCAM, HTR6, MAPK3, AHI1, TAC1, LHFPL3, NOSTRIN, DRD2, PAH, CYP19A1, PRL, MECP2, HTR3A, OXTR, CYP2D6, GABRB3, SEZ6L2,
TPH1, SPR, MOG, HLA-C, ASMT, TH, MTNR1A, DLX2, DRD4, HOXD13, WFS1, TAS2R1, PRKCB, PAX6, APBA2, TSPO, SNRPN, CYP11A1, YWHAB, ATP10A, HSD17B3, GPX1, GABRG3, CD38, NSD1,
C4B, UPP2, IMMP2L, QDPR, IGF1, APOE, NTRK1, HSD11B1, PCBD1, LDLRAD3, CNTNAP2, ADORA2A, SHBG, FOXP2, SLC1A2, HTR1B, HSD17B4, CGA, KDM4C, CPA2, CACNA1G, AGRN, ALDOA, GABRA4, SCN2A,
HTR2C, HOXD12, DDC, HIRIP3, MTHFR, TPH2, FOSB, CDH9, GRM8, NLGN3, LHCGR, STS, NOS1, SLC6A8, SCP2, NF1, CDH13, NOS2, MTRR, NLGN4X, GAD1, GABRA6, SRD5A1
